# ACAGUAU

Organism: Homo sapiens
Source: miEAA, miRBase Seed family mature

microRNAs (1):
- hsa-miR-144-3p
